GO term: rhabdomere microvillus membrane
Species: Drosophila melanogaster
Database: Gene Ontology annotations
Description: The portion of the plasma membrane surrounding a microvillus of a rhabdomere.
Identifier: GO:0035997
Parent terms: is a microvillus membrane; part of rhabdomere membrane; part of rhabdomere microvillus
Aspect: cellular component
Evidence codes: IDA direct assay

Genes annotated directly (5):
- Sos (Son of sevenless): located in, IDA PMID:7725106
- boss (bride of sevenless): located in, IDA PMID:1857416
- trp (transient receptor potential): located in, IDA PMID:8646774
- PIP5K59B (Phosphatidylinositol 4-phosphate 5-kinase 59B): located in, IDA PMID:25633995
- trpl (transient receptor potential-like): located in, IDA PMID:8646774
